Organism: Mus musculus
Source: Alliance of Genome Resources disease annotations
Evidence codes: IEA electronic annotation

Associated genes (1):
- Racgap1 (Rac GTPase-activating protein 1): implicated via orthology, IEA based on RACGAP1 (Hsa)

Disease: congenital dyserythropoietic anemia type IIIb
A congenital dyserythropoietic anemia characterized by macrocytic anemia, aberrant giant multinucleated erythroblasts in the bone marrow, and skull defects secondary to severe anemia with ineffective erythropoiesis and that has material basis in homozygous or compound heterozygous mutation in the RACGAP1 gene on chromosome 12q13.
Identifier: DOID:0051001
Synonyms: CDAN3B; CDA type IIIb; congenital dyserythropoietic anemia type IIIb, autosomal recessive
Parent terms: is a autosomal recessive disease; is a congenital dyserythropoietic anemia
